GO term: regulation of mitotic actomyosin contractile ring contraction
Species: Nakaseomyces glabratus CBS 138
Database: Gene Ontology annotations
Description: Any process that modulates the frequency, rate or extent of mitotic actomyosin contractile ring contraction.
Identifier: GO:1903471
Synonyms: regulation of contractile ring contraction involved in cell cycle cytokinesis involved in mitotic cell cycle; regulation of cytokinesis, actomyosin ring contraction involved in mitotic cell cycle; regulation of mitotic actomyosin contractile ring constriction
Parent terms: is a regulation of actomyosin contractile ring contraction; is a regulation of mitotic cytokinetic process
Regulates: regulates mitotic actomyosin contractile ring contraction
Child terms with annotated genes: negative regulation of mitotic actomyosin contractile ring contraction (1); positive regulation of mitotic actomyosin contractile ring contraction (3)
Aspect: biological process
Evidence codes: IEA electronic annotation

Genes annotated directly (1):
- RHO1 (Rho family GTPase RHO1): acts upstream of or within, IEA

Further genes annotated to more specific terms (4):
CNA1, CAGL0G03047g, CAGL0G02805g, CAGL0M10153g
